Gene list: GOMF_SIGNALING_ADAPTOR_ACTIVITY
Species: Mus musculus
Database: MSigDB 2026.2.Mm, GO molecular function
Description: signaling adaptor activity
Exact source: GO:0035591

Members (139):
Abi1, Abi2, Abi3, Aim2, Akap12, Akap13, Arf6, Axin1, Bank1, Bcl10, Bex1, Bex2, Bin1, Blnk, Cab39, Caprin1, Card10, Card11, Card14, Card9, Cd19, Cdc42se2, Cdh5, Crk, Crkl,
Dab1, Dab2ip, Ddx3x, Dok1, Dok2, Dok3, Dok4, Dok5, Dok6, Dok7, Dusp19, Fadd, Fcrl1, Fmr1, Frs2, Frs3, Gab1, Gab2, Gab3, Git1, Gnb1, Gnb2, Gnb3, Gnb4, Gnb5,
Gngt1, Gpr161, Grb10, Grb2, Grip1, Hax1, Hcls1, Homer2, Ifnar1, Ikbkg, Iqgap1, Irak1, Irak1bp1, Irak2, Irs1, Irs2, Irs4, Khdrbs1, Ksr1, Ksr2, Lamp2, Lat, Ldlrap1, Lrrk2, Magi2,
Map2k1, Map2k2, Mapk8ip1, Mapk8ip2, Mapk8ip3, Mavs, Mroh2b, Myd88, Nck1, Nck2, Nf2, Nlrp1a, Nlrp1b, Nlrp3, Nlrp6, Nos1ap, Nsmaf, Nup62, Pick1, Ptpn11, Pxn, Rack1, Rgs14, Ripk1, Ripk2,
Sarm1, Scrib, Sh2b1, Sh2b2, Sh2b3, Sh2d1b1, Sh2d3c, Sh3rf1, Shank1, Shank3, Shb, Shc1, Sla2, Socs6, Socs7, Sorbs1, Spag9, Spata2, Sqstm1, Stap1, Stap2, Stat3, Sting1, Tax1bp1, Ticam1,
Ticam2, Tirap, Tradd, Traf1, Traf2, Traf3, Traf4, Traf5, Traf6, Wdr59, Wwc1, Wwc2, Ywhae, Zdhhc11
